Transcription factor: THAP7 (THAP domain containing 7)
Species: Homo sapiens
Database: ChEA3 tissue library, pancreas
Content: genes co-expressed with the factor in samples of this tissue

Co-expressed genes (300):
SMIM29, NDUFAF3, NDUFB7, RABAC1, CHCHD5, ABHD14A, MICOS13, FDX2, TIMM13, FAM174A, A1BG, PIN1, HSD17B14, DCTN3, RPS19BP1, ALKBH7, HSD11B1L, NDUFS7, LIN7B, ANAPC11, PEX39, MRPL54, RTBDN, ARIH2OS, CUTA,
SPCS1, COMMD5, SMDT1, SELENOM, DGCR6L, SURF2, MRPL34, CCDC12, MRPL53, COX5B, NDUFA11, RPP21, ANKRD39, ARL16, CHLSN, PHPT1, CCR10, RP11-195F19.5, GADD45GIP1, SLC25A4, LENG1, COPE, CISD3, ACYP2, ERLN,
BBLN, RSPH9, COA5, TIMM17B, C19orf73, LAMTOR4, TRAPPC6A, FMC1, CCDC107, MZT2B, ZNF706, HINT2, NDUFB6, GPX4, MIEN1, SDHAF1, ARL4D, VMA22, SEC61B, PKIG, CMC1, POLR2J, COX17, ZBED11, COA3,
FAM229B, NBDY, GPANK1, ATP5F1D, SPACA9, TEN1, UQCR10, PTRH1, HOPX, IDNK, ZFAND2B, C18orf32, SHISAL2B, TTC32, RTL8B, TSTD3P, UQCC2, C19orf53, AK1, MZT2A, TRAPPC2B, SMIM19, SMIM26, DGCR6, ATP6V1F,
SELENOK, OXLD1, KIF9, TBCC, COX6C, UQCR11, PKIB, SPAG16, OCIAD2, JOSD2, RNF7, NUPR2, YIF1A, SYNE4, SELENOH, HMGN3, TMEM160, TMA7, NDUFC1, NDUFB2, MCRIP1, TRAPPC5, HIGD2A, SSNA1, ARL2,
PIGP, ATRAID, SDSL, DEMA1, ZNF576, PSENEN, ELOF1, MIF4GD, FLYWCH2, RNASEH2C, DNLZ, RP11-111F5.5, C21orf58, COPS9, NDUFB4, EDF1, BAD, WDR83OS, POLR2I, RBX1, ZNF428, NPM2, LSM7, POLR2F, DMAC1,
OAZ1, NDUFA7, SSR4, B9D1, NDUFA2, TCEAL1, TSTD1, MED10, MRPL57, DNPH1, C12orf57, PEMT, FBXL15, CCDC124, ZNHIT1, NICOL1, ZDHHC12, DGUOK, FXYD2, SERF1A, TMEM17, SF3B5, ATP6V1G1, NFU1, B3GNT8,
SCAND1, FAAP20, CEP15, DAPL1, IFI27L2, BEX2, HSCB, MDP1, DCXR, SRA1, MTLN, GAMT, OCEL1, PEX16, SURF1, DNAJC30, ATOX1, ATP6V0B, ING2, BCKDHA, MIF, HSPB9, TMEM18, KRT10, DDT,
SIVA1, NDUFS6, DPM3, SWSAP1, TZMP1, DDRGK1, ARMCX7P, CNBD2, PMVK, ATP5F1E, DYNLT2B, MCEE, NMRK1, SMIM20, CD72, ARL6IP4, IFT20, C6orf136, TAGLN3, SDF2L1, SERTAD1, MPLKIP, TIMM29, MAGIX, ISCA2,
POP7, DBP, EXOSC4, KRT222, ATPAF2, TGFBR3L, C1orf122, NDUFA3, SRI, PTS, RIPPLY2, SMIM11, LSM10, FAM174C, USE1, CYB561D2, CLPP, NDUFB11, SLC25A26, RPP25L, C1D, TMEM219, GCHFR, NME3, SPINK2,
ZNF599, ATG10, MED30, NAA38, LRRC74BNL, TMEM128, MRPL55, UQCC3, TMEM191A, LSM8, RTL8A, NKAPL, DNAJC19, ATP5IF1, TSSC4, NUDT22, GUSBP3, PET100, BLOC1S1, B3GAT3, COX7A2, CAMLG, SELENOW, RNF113A, GDAP1L1,
CTC-260F20.3, FKBP2, METTL23, ECSIT, TMEM11, SYNGR4, TMEM141, PIN4, IER3IP1, PMF1, NUDT16L1, BOLA3, TUSC1, TCEAL3, CYSTM1, EIF1B, COX7A1, TMEM223, UQCRQ, RP11-49K24.6, LSM1, LTC4S, NDUFC2, PRDX5, PCP4
